GO term: nuclear polyadenylation-dependent rRNA catabolic process
Species: Schizosaccharomyces pombe
Database: Gene Ontology annotations
Description: The chemical reactions and pathways occurring in the nucleus and resulting in the breakdown of a ribosomal RNA (rRNA) molecule, including RNA fragments released as part of processing the primary transcript into multiple mature rRNA species, initiated by the enzymatic addition of a sequence of adenylyl residues (polyadenylation) at the 3' end the target rRNA.
Identifier: GO:0071035
Parent terms: is a nuclear RNA surveillance
Aspect: biological process
Evidence codes: IBA biological aspect of ancestor; IEA electronic annotation; IMP mutant phenotype; ISO sequence orthology

Genes annotated directly (1):
- cid14 (TRAMP complex poly(A) polymerase subunit Cid14): involved in, IMP PMID:16478992; IEA

Genes annotated directly: involved in, IBA (7):
- air1 (TRAMP complex zinc knuckle subunit Air1)
- rrp4 (exosome subunit Rrp4)
- rrp40 (exosome subunit Rrp40)
- rrp42 (exosome subunit Rrp42)
- rrp43 (exosome subunit Rrp43)
- rrp45 (exosome subunit Rrp45)
- rrp6 (exosome 3'-5' exoribonuclease subunit Rrp6)

Genes annotated directly: involved in, ISO (6):
- mtr3 (exosome complex component mtr3)
- csl4 (exosome subunit Csl4)
- dis3 (3'-5' exoribonuclease subunit Dis3)
- cti1 (Cut3-interacting exosome subunit Cti1)
- rrp46 (exosome subunit Rrp46)
- rrp41 (exosome 3'-5' phosphorolytic exoribonuclease Rrp41)
